microRNA set: PRPF39
Species: Homo sapiens
Database: miEAA, miRTarBase mature

microRNAs (1):
hsa-miR-21-5p
